PMC6547541-13059 2019 1713 MOESM2 ESM.xlsx-Eig DN-Unnamed 68
Homo sapiens, Enrichr library Rummagene signatures

Study: PMC6547541
Set type: gene sets mined from supplementary tables of open-access papers
Resource: https://rummagene.com/

Labelled down (19):
PRKCSH, SEL1L3, SLC26A9, SLC41A1, SLC9A1, SMAD6, SMARCD2, SP100, SRPK1, TCF3, TGIF2, TLR3, TNFRSF10A, TNFRSF10B, TNFRSF10C, TNFRSF10D, TP53I11, YAP1, ZFP36L1
